# positive regulation of cellular senescence

Organism: Homo sapiens
Source: miEAA, miRPathDB GO Biological process mature

microRNAs (14):
hsa-let-7a-5p, hsa-let-7c-3p, hsa-miR-125b-5p, hsa-miR-126-3p, hsa-miR-138-5p, hsa-miR-152-3p, hsa-miR-155-5p, hsa-miR-16-5p, hsa-miR-181a-5p, hsa-miR-181c-5p, hsa-miR-196b-5p, hsa-miR-199a-5p, hsa-miR-200c-3p, hsa-miR-543
